Organism: Mus musculus
Source: Alliance of Genome Resources disease annotations
Evidence codes: IEA electronic annotation

Associated genes (1):
- Ier2 (immediate early response 2): marker via orthology, IEA based on IER2 (Hsa)

Disease: childhood acute myeloid leukemia
A childhood acute myeloid leukemia that is characterized by the rapid growth of abnormal white blood cells that accumulate in the bone marrow and interfere with the production of normal blood cells.
Identifier: DOID:0070323
Synonyms: childhood acute myeloid leukaemia; paediatric acute myeloid leukaemia; pediatric acute myeloid leukemia
Parent terms: is a childhood leukemia; is a acute myeloid leukemia
